Set: kearns-sayre syndrome
Species: Homo sapiens
Database: Harmonizome dataset DISEASES Text-mining Gene-Disease Association Evidence Scores
Description: OMIM mapping confirmed by DO. [SN]. (Human Disease Ontology, DOID_12934)
Set type: disease
Association: gene-disease associations from automated text-mining of biomedical literature
Measurement: association by text-mining

Genes (47):
- NPTX2 (neuronal pentraxin 2)
- MT-ATP8 (mitochondrially encoded ATP synthase 8)
- CHML (CHM like Rab escort protein)
- CS (citrate synthase)
- ATP5PO (ATP synthase peripheral stalk subunit OSCP)
- TFAM (transcription factor A, mitochondrial)
- RRM2B (ribonucleotide reductase regulatory TP53 inducible subunit M2B)
- COX4I1 (cytochrome c oxidase subunit 4I1)
- NDUFA1 (NADH:ubiquinone oxidoreductase subunit A1)
- POLG (DNA polymerase gamma, catalytic subunit)
- DLD (dihydrolipoamide dehydrogenase)
- QDPR (quinoid dihydropteridine reductase)
- CKMT2 (creatine kinase, mitochondrial 2)
- ATXN7 (ataxin 7)
- PHGDH (phosphoglycerate dehydrogenase)
- DYNLT1 (dynein light chain Tctex-type 1)
- COL4A1 (collagen type IV alpha 1 chain)
- FOLR1 (folate receptor alpha)
- BTD (biotinidase)
- FBP1 (fructose-bisphosphatase 1)
- OGDH (oxoglutarate dehydrogenase)
- BCKDHA (branched chain keto acid dehydrogenase E1 subunit alpha)
- PTH (parathyroid hormone)
- PTN (pleiotrophin)
- PC (pyruvate carboxylase)
- OTC (ornithine transcarbamylase)
- ACO2 (aconitase 2)
- PLP1 (proteolipid protein 1)
- TWNK (twinkle mtDNA helicase)
- ATIC (5-aminoimidazole-4-carboxamide ribonucleotide formyltransferase/IMP cyclohydrolase)
- INS (insulin)
- MAG (myelin associated glycoprotein)
- LAMA2 (laminin subunit alpha 2)
- GAA (alpha glucosidase)
- HLA-DRB4 (major histocompatibility complex, class II, DR beta 4)
- CALB1 (calbindin 1)
- INSR (insulin receptor)
- AIFM1 (apoptosis inducing factor mitochondria associated 1)
- GCG (glucagon)
- WRN (WRN RecQ like helicase)
- PIDD1 (p53-induced death domain protein 1)
- SOD2 (superoxide dismutase 2)
- FUS (FUS DNA/RNA binding protein)
- LOX (lysyl oxidase)
- LRRK2 (leucine rich repeat kinase 2)
- DNAH8 (dynein axonemal heavy chain 8)
- MGP (matrix Gla protein)
